# cranial nerve neoplasm

Organism: Homo sapiens
Source: Harmonizome dataset DISEASES Text-mining Gene-Disease Association Evidence Scores
Set type: disease
Association: gene-disease associations from automated text-mining of biomedical literature
Measurement: association by text-mining

Genes (66):
ENO2, SYP, CD99, RIC8B, AVP, NF1, SCRT1, CNGA2, CHGA, SIN3B, SSR2, FLII, CNN1, BACH1, SSTR2, SERPINB3, POMC, CD6, EWSR1, GFAP, ASCL1, COPA, SST, NCAM1, NF2,
PTGER4, GDF6, TAGLN, SMTNL1, NLRC4, TMTC1, MAP2, FRS2, OSCAR, B3GAT1, RBFOX3, CALB2, NGFR, PTPRC, SMUG1, CRH, MLANA, KRT1, KRT5, TH, FGFR1, MN1, MYCN, CYLD, TOP3A,
CENPV, GAP43, GLI2, PER3, KRT20, PCNA, DCXR, PGRMC1, NES, MIB1, H2AX, FABP7, ACE, MB, PDLIM7, PTGDS
